# ZHX1 (zinc fingers and homeoboxes 1)

Organism: Homo sapiens
Source: ChEA3 tissue library, prostate
Content: genes co-expressed with the factor in samples of this tissue

Co-expressed genes (300):
NBN, RPAP3, SMARCAD1, GABPA, RBAK, CHM, MATR3, LMBRD2, FKTN, DNAJC13, RLIM, DENR, PHF6, TAF9B, PANK3, CHIC1, RBM27, TOMM70, DCUN1D1, CUL5, RBM12, SELENOI, CUL4B, ZNF41, INTS8,
RAD21, SUZ12, MOB1B, NEK4, CDC40, SLC25A46, SYNJ1, SOCS4, NUFIP2, RNF20, BTBD1, GXYLT1, NUDT21, SBNO1, SLC30A9, FBXW11, SCYL2, ZBTB11, REST, BPNT2, CEP97, BROX, BRCC3, XRN2, ATP6V1A,
ZNF770, ZNF148, TAF2, ELMOD2, MPHOSPH9, U2SURP, FAM199X, ZNF252P, ZNF449, C5orf24, ANKIB1, SMAD5, FYTTD1, AHCTF1, MTX3, CRNKL1, TRAPPC6B, ZNF92, KRR1, FMR1, BLTP3B, C2CD5, POLR3F, PGGT1B, EIF1AX,
NAA50, RAD54B, KIF5B, APPBP2, SLAIN2, XIAP, ZC2HC1A, RC3H2, FAR1, APPL1, PURB, HTATSF1, TCAF1, NFXL1, UBE2K, ARL1, OSGIN2, SERINC3, RRM2B, MBTPS2, CSNK1G3, RAB39B, AGGF1, ZNF12, ZNF664,
ZDHHC2, LARP4, GNPDA2, WDR44, PRKAA1, ZNF107, RFC1, KIAA1143, INTS2, ZBTB41, PTPN11, ETAA1, IFT74, SPAST, UBE3A, G3BP2, SMIM10L1, BDP1, ZNF510, ETNK1, PPIL4, FAM169A, RHOT1, TRIM37, CLTC,
ZNF24, TMEM33, ABHD10, IBTK, CD2AP, GUF1, UBXN2B, BAG4, AMMECR1, PRKAR1A, CAAP1, MIER3, KIF21A, RB1, MED1, DCUN1D4, ARFGEF1, PREPL, HNRNPH2, CTDSPL2, UFL1, MIS18BP1, UHMK1, TOPORS, OSTCP1,
BBX, LCORL, ZFP91, VEZT, CCNE2, GZF1, ATP7A, PDS5A, SLC25A40, ZNF800, CCDC43, LIN54, WASHC4, EPB41L4B, ZBTB26, EXOC5, TIGD7, EIF3A, DDX3X, POLR3B, YY2, ATRX, G3BP1, CAND1, WDR36,
UBE2V2, SMC1A, PABPC1, MTDH, ZNF146, PHTF2, ERI2, HSPA13, DNM1L, NSD1, CANX, ECPAS, IPO7, SMCHD1, ZBTB6, HACD3, LYSMD3, SKA2, TWF1, UTP23, CKAP5, WWP1, FIGNL1, TCAIM, FXR1,
AQR, GAS2L3, CBX5, SAXO6, PRKAR2A, RBM12B, PSMD12, SUPT16H, SMC2, FRG1BP, PI4K2B, GCFC2, ARL13B, RPRD1A, PALS1, XPO1, MATCAP2, DDX50, C18orf54, CSNK2A1, GFM1, FAM76B, CDC27, ZNF138, UBQLN1,
TOP2B, ZNF730, POLA1, HCFC2, VIRMA, SENP1, BCLAF1, PPP6R3, UBE4A, ELAPOR2, KIAA1586, ZBTB33, CKAP2, IFNAR1, ARMC1, RLIG1, USP16, API5, ASPM, PRKDC, HSPA9, UBXN7, ZNF658B, EEA1, KIF3A,
TMED7, NIPA1, USP13, CAMSAP2, ACTR8, RPGRIP1L, THAP5, FANCM, TMED2, NUP54, JADE3, DDX6, AP1S2, DEK, CARNMT1, ACBD5, DNAJB14, OPA1, PRP4K, PLCB4, NUCKS1, CCDC77, RAP2A, ST13, ZNF749,
RBM41, PDCL, CEP78, MTNAP1, LMAN1, LIN7C, SMC5, EPRS1, SETD7, STYX, SNX13, METTL14, SNX4, TMX3, PAK2, KLHL15, MMGT1, TMPO, DLG1, TOPBP1, BBS7, RMDN1, NEK7, DPY19L4, PAPOLA
